# protein transport

Organism: Candida tropicalis MYA-3404
Source: Gene Ontology annotations
Aspect: biological process
Evidence codes: IEA electronic annotation

The directed movement of proteins into, out of or within a cell, or between cells, by means of some agent such as a transporter or pore.

Genes annotated directly: acts upstream of or within, IEA (32):
- APL2 (Apl2p)
- APL4 (Apl4p)
- APS3 (Aps3p)
- ARF2 (Arf family GTPase)
- CTA1 (Cta1p)
- CTRG_00568 (uncharacterized protein)
- CTRG_00616 (Rab family GTPase)
- CTRG_02439 (uncharacterized protein)
- CTRG_03467 (uncharacterized protein)
- CTRG_03680 (uncharacterized protein)
- CTRG_04060 (uncharacterized protein)
- CTRG_04169 (uncharacterized protein)
- CTRG_05689 (translocon subunit)
- CTRG_05973 (uncharacterized protein)
- GDI1 (Gdi1p)
- GSP1 (Ran GTPase)
- SEC4 (Rab family GTPase)
- SEC61 (translocon subunit)
- SEC62 (Sec63 complex subunit)
- SEC8 (exocyst subunit)
- SNF7 (ESCRT-III subunit protein)
- SSH1 (Ssh1p)
- VPS2 (ESCRT-III subunit protein)
- VPS20 (ESCRT-III subunit protein)
- VPS21 (Rab family GTPase)
- VPS23 (ubiquitin-binding ESCRT-I subunit protein)
- VPS24 (ESCRT-III subunit protein)
- YPT1 (Rab family GTPase)
- YPT31 (Rab family GTPase)
- YPT52 (Rab family GTPase)
- YPT53 (Rab family GTPase)
- YPT72 (Rab family GTPase)

Further genes annotated to more specific terms (85):
- PEX5 (Pex5p)
- SEC34 (Golgi transport complex subunit)
- SEC26 (coatomer subunit beta)
- MLP1 (Mlp1p)
- CTRG_05659 (GTPase-activating protein)
- PEX7 (Pex7p)
- CTRG_04738 (uncharacterized protein)
- KAP120 (Kap120p)
- SSO2 (syntaxin)
- CTRG_05453 (uncharacterized protein)
- VPS11 (tethering complex subunit)
- CTRG_04918 (uncharacterized protein)
- CTRG_05237 (karyopherin alpha)
- SEC21 (coatomer subunit gamma)
- VPS41 (Vps41p)
- ATG9 (autophagy protein)
- CTRG_04645 (karyopherin beta)
- TLG2 (Tlg2p)
- CTRG_00357 (uncharacterized protein)
- TIM23 (protein transporter)
- TOM22 (Tom22p)
- KAR2 (Hsp70 family ATPase)
- SEC27 (coatomer subunit beta')
- PEX1 (AAA family ATPase peroxin 1)
- CTRG_02997 (uncharacterized protein)
- TOM7 (Tom7p)
- SRP101 (Signal recognition particle receptor subunit alpha)
- CTRG_00002 (uncharacterized protein)
- CTRG_02141 (coatomer subunit alpha)
- PEP7 (Pep7p)
- CTRG_04361 (t-SNARE syntaxin)
- CTRG_01120 (uncharacterized protein)
- SPO72 (Spo72p)
- CTRG_01345 (uncharacterized protein)
- SEC9 (Sec9p)
- TIM44 (protein translocase subunit)
- CHC1 (clathrin heavy chain)
- UBI4 (ubiquitin)
- PEP12 (SNAP receptor)
- CTRG_05081 (uncharacterized protein)
- USO1 (Uso1p)
- VPS16 (tethering complex subunit)
- CTRG_05713 (uncharacterized protein)
- CTRG_05750 (uncharacterized protein)
- CTRG_03973 (importin-alpha export receptor)
- SAR1 (Arf family GTPase)
- PEX13 (peroxin)
- PEX14 (Pex14p)
- HSE1 (ESCRT-0 subunit protein)
- SEC18 (AAA family ATPase)
- VPS4 (AAA family ATPase)
- RBT5 (Rbt5p)
- GGA2 (phosphatidylinositol 4-phosphate-binding protein)
- CUP5 (H(+)-transporting V0 sector ATPase subunit c)
- ARF1 (Arf1p)
- CLC1 (Clc1p)
- SEC24 (COPII subunit)
- CTRG_01390 (uncharacterized protein)
- NMD5 (Nmd5p)
- PIKA (1-phosphatidylinositol 4-kinase)
- APM1 (Apm1p)
- TOM20 (Tom20p)
- CTRG_02389 (uncharacterized protein)
- ARL1 (Arf family GTPase)
- CTRG_00008 (ubiquitin-protein ligase peroxin 10)
- CTRG_00099 (CFEM domain-containing protein)
- CRM1 (exportin)
- CTRG_00950 (uncharacterized protein)
- CTRG_05082 (uncharacterized protein)
- CTRG_05804 (uncharacterized protein)
- CTRG_01189 (uncharacterized protein)
- RET2 (coatomer subunit delta)
- SEC23 (GTPase-activating protein)
- VPS36 (ESCRT-II subunit protein)
- VPS27 (ESCRT-0 subunit protein)
- VPS1 (dynamin-like GTPase)
- CTRG_02004 (uncharacterized protein)
- CTRG_04809 (uncharacterized protein)
- CTRG_02889 (uncharacterized protein)
- TIM17 (protein transporter)
- APM4 (Apm4p)
- CTRG_00479 (uncharacterized protein)
- VTI1 (v-SNARE protein)
- MTR10 (Mtr10p)
- CTRG_01393 (uncharacterized protein)

Identifier: GO:0015031
Parent terms: is a transport; is a intracellular protein localization; is a establishment of protein localization
Child terms with annotated genes: intracellular protein transport (89); protein secretion (12); endocytic hemoglobin import into cell (2); Golgi to plasma membrane protein transport (2); protein transmembrane transport (8)
